Set: PPP2R1A
Species: Homo sapiens
Database: Enrichr library BioPlex 2017
Set type: proteins that physically interact with the named protein or belong to its complex
Resource: http://bioplex.hms.harvard.edu/

Genes (16):
- CDCA4 (cell division cycle associated 4)
- FOXD4 (forkhead box D4)
- IER2 (immediate early response 2)
- NCAPD3 (non-SMC condensin II complex subunit D3)
- PABIR1 (PP2A Aalpha (PPP2R1A) and B55A (PPP2R2A) interacting phosphatase regulator 1)
- PPP2CB (protein phosphatase 2 catalytic subunit beta)
- PPP2R2C (protein phosphatase 2 regulatory subunit Bgamma)
- PPP2R2D (protein phosphatase 2 regulatory subunit Bdelta)
- PPP2R3A (protein phosphatase 2 regulatory subunit B''alpha)
- PRR14 (proline rich 14)
- SERTAD4 (SERTA domain containing 4)
- TBCCD1 (TBCC domain containing 1)
- ZNF114 (zinc finger protein 114)
- ZNF331 (zinc finger protein 331)
- ZNF517 (zinc finger protein 517)
- ZNF550 (zinc finger protein 550)
